Regulator: TP53 (tumor protein p53)
Organism: Homo sapiens
Source: RegNetwork

Targets (1152):
CHEK1, SFRP4, NEDD8, COPS2, STK40, SOX4, UTP15, ARHGAP10, SALL3, HIPK1, DHFR, AMH, GCLM, IPO7, EGR1, ZBTB4, PREB, CUL9, LRP2, MIR3655, TAF5, ABCC3, PCDHA7, OR4F15, WT1,
PNKD, NOL3, WNT3, GPM6A, PRPF6, MMP13, ZNF24, SETD7, MNAT1, RASSF2, HSF1, P3H1, STK11, RNF128, CDK1, MST1, CCNB1, OR8U1, OTOP2, MET, TAF9B, YWHAH-AS1, MAPK1, E2F1, LBX1,
FOXM1, OR1A1, SLC38A5, SRGAP2B, FKBP4, CCL18, UBE2K, TSC2, E2F3, PTTG1, SPAG7, EIF2AK2, NFYA, MIR671, NHLH1, MIRLET7BHG, CACNG6, GIT1, MDC1, HSPA9, INO80E, CCDC81, ZBTB11-AS1, S100A2, BAZ1B,
EHMT2, GEMIN4, MAPKAPK5, MIR487B, RRM2B, PLEKHG5, TIMP3, SCIMP, LOC100652768, NOS3, RNF31, S100A4, MIR4492, RNF208, NAIP, HTT-AS, BAIAP2L2, SMPD3, CFB, NFIC, S100A6, RAB24, TFDP1, DCLRE1B, SLC2A1,
CACNB1, STK4, KIN, CARM1, CDKN1A, FAM13C, SERPINB12, SULT1E1, B3GALT2, ALOX5, CDX1, VEGFA, OR8U8, RNF167, KDM4A, CABLES1, EEF1A2, NOP16, TMEM95, CPLX3, CCDC106, NTN1, GPS2, NME1, SMARCD1,
PTPRG, MRRF, CSNK2A1, GAMT, SHISA5, CD2BP2, ETV4, FAM216A, LITAF, NHS, CKM, DNAH5, FUS, SLC19A1, YTHDF2, TFRC, N4BP2L1, PDZRN3, SAMD10, MIR655, ERCC3, MIR3679, NFIB, TGIF1, PAX5,
EXOSC6, MAPK10, BIRC8, ID4, LIG1, NMT1, ANKRD1, FZD10, JAK2, RASSF3, AXIN2, MSL3, CCNG1, HSPA4, ZBTB9, MIR4674, SCAMP1, ABCC4, POLR3GL, IGSF22, UBE2O, TOP2B, SBF2, HCRT, PPARGC1A,
PPP1R13L, ANKRD2, UBR4, HOXC10, COPS8, LGALS3, TP53TG5, DGKE, PRIM1, PRAMEF12, FNBP4, PLPP6, SLC6A1-AS1, MIR3180-5, TCEAL6, PCDH12, SMARCA4, PSCA, GPN2, IZUMO2, PYGM, TP63, RPRM, RC3H1, PRKRA,
EDA2R, MIR200C, NFYB, PITPNC1, LOC100192426, CDC42, ZNF654, FGF2, COQ8B, PRPF40B, PRDX5, NMT2, TUNAR, REEP5, EHBP1L1, LNX1-AS1, HDAC3, CREBBP, ADPRS, SYVN1, EGFR, MIR219B, MAP3K10, S100A8, AGAP2-AS1,
MTA2, ING5, BFSP2, GRSF1, BTG1, ADCY2, PRC1, FRMD5, NUDT11, MIR874, SIX6, HSPB1, NDRG1, TCF7L2, NINJ1, RABGAP1L, ZIC4, EPHA3, TBP, PCDHA12, CHSY1, ANTXR1, LIN54, AKT1, FAM89B,
MYBPC2, CHGA, VIPR1, ZCCHC2, EFEMP2, SOCS2, AIDA, EPHA8, WHR1, SMAD3, PAX6-AS1, KCNC3, DGKG, STAT3, BDKRB2, STARD8, MNDA, LRRC14, PTK2, CHEK2, TOPORS, DMD, PCCB, BCL2, DNAJC30,
PDRG1, KRT35, TRAF4, GC, APCS, AIFM2, GTF2H1, MIR18A, RPS6KA1, DHCR24, MIR889, HOXD13, TAAR2, CHCHD7, HMGN5, NABP2, USP19, PLK2, TMEM88, PPFIBP2, CA12, E2F5, SMIM22, NRCAM, FOXRED1,
SPI1, PCBP1, STAT1, KIF6, SNAP91, DKK1, ALKBH2, DDR1, SPON2, EIF2S2, P2RX7, MIR5089, SNORA37, H19, PMAIP1, GPRC5C, PLK3, PPP2CA, MAPK14, CDH23, NAP1L1, EPS8, P2RX2, PAQR4, TNNT3,
NUFIP2, IK, SMAD2, KAT5, RIC1, NDUFS2, ZCCHC10, DMXL2, SNRPN, NGB, CCNB2, KPNB1, AHNAK, SRP68, CLK1, SESN2, UBB, GLI2, PSME3, PTHLH, MAN2A1, MRPS18B, NDUFS3, GLRX5, CSAD,
MIR937, PI4KA, CTSD, PSMD11, MUC2, PTPN13, MIR3180-3, MARCHF5, SEC24C, EI24, EPB41L3, P2RX4, GPS1, HNRNPH1, LRIG1, STX5, DXO, LZTS3, TYRP1, MIR4787, FOXI1, SACK1H, HNF4A, LACC1, MIR107,
ADGRB2, DOCK3, CDK2, LIG3, TRIM26, DNMT1, PPP1CA, RPS15, P2RX3, NFKBIA, TRERF1, CASKIN1, SNORA54, EFNB2, PRG3, KDM6B, XPO1, KCNH4, BAK1, NFASC, ARL3, KCNK2, CDH13, LSR, ZNF581,
IL1B, PLEKHG1, REXO2, ANTKMT, EXTL2, ANXA3, HDAC2, LRRC8C, EPCAM, LOC100286922, TEP1, SYNE3, MIR10B, PRKAB1, UQCC5, MAGI1, NPRL2, MKI67, SP3, PTGS1, SHC1, CYB561D2, BAX, DACT3, C15orf40,
ELAVL1, IGF1R, LRRFIP1, CACNB2, POLD1, E2F4, PERP, CAV1, MTSS1, BDKRB1, BTBD2, VCAN, TAFA3, BTK, CCNA2, PLAGL1, SPATA3-AS1, BSPH1, MIR3180-1, HIC1, EEF1A1, GJD2, KPNA2, BCL7C, ATR,
SLC16A11, UNC5B, PNP, E2F2, FOXO3, HOXA11-AS, RRM2, KLC3, HIPK2, AFP, TNFSF10, MAGEB18, KLF4, EPC2, SKI, ARL8A, WWOX, ICE1, TMUB1, DDX5, MIR549A, RAB11FIP3, HES1, TAF1B, MDM4,
XPC, FAS, BTG3, MAPK11, EPM2AIP1, RECQL4, UHRF1, ZNF148, APEX1, SP1, HOXD12, CBX8, UBE2I, CDK9, BARHL1, AKT1S1, L3HYPDH, POLA1, BRCA1, THBS1, TP53I11, FBLN2, DLG2, ID2, LAMTOR2,
MBD6, PIAS4, ZHX1, EEF2, XRCC5, UBE3A, MCL1, TLX1NB, NDN, PLCL2, GPR39, TFAP4, TOP1, PAFAH1B3, TCEAL1, TSG101, KCNB1, BCL3, CCT5, TP53BP2, STIM1, PSKH1, UBE2L3, SLC6A6, ART1,
LOC100132215, IQCH-AS1, YPEL2, HMGB2, OR10V1, IRX1, APAF1, GTSE1, IGF2, CDC25C, PEAK1, SMPD2, GPCPD1, COX17, BGLAP, COPS4, MIR381, COPS3, PRODH, TP53TG1, SLC25A39, HIPK3, IKBIP, DMAP1, TNFRSF10A,
MIR3180-2, BARD1, IER3, TP53, KIF1C, FBLN1, PTP4A3, PCDHA1, E4F1, PCDHA4, TOPAZ1, ZC3HAV1L, NR4A1, MYO10, GML, CD82, ADGRE5, TADA3, NSUN5, LYPD3, NQO1, MLLT6, TRIM22, TP53I3, PCDHA2,
ANAPC11, LY6G6C, C1QC, MED17, KRT14, CUTA, MED1, DNAH6, CSNK1D, HMGB1, INHA, FOXD1, NEAT1, PTPA, DGKD, ZBTB18, RAB4A, FDXR, CDC14A, MIR2277, TUG1, MIR200A, MMAB, PEX14, IRF6,
NUP188, ARID3A, PCDHA10, MIR5581, RELA, PSEN1, PIAS3, SESN3, HOXA13, PRKCA, MAP9, CNOT11, CABLES2, IL15RA, MIR92A1, PCDHA13, FLT1, ZFAND6, PIP4K2B, PNMA3, IGFBP3, RAD51B, GSK3B, POU3F3, LOC100130872,
PTK2B, MIR200B, GAS1, PHB1, SIN3A, HEATR9, WDR33, TSR3, CASP8, SFN, PPP1R7, KLK3, ATXN7L3, IL11, CHUK, ERGIC1, CGA, TRAK1, ATP2A3, MIR3940, TYRO3, ETV5, SMARCB1, WNK2, DPF2,
ABCC1, CEBPZ, USP7, RPA2, TNFRSF10B, BLTP3A, PIDD1, ETNK2, FAM43B, CEBPB, STOML1, FRMD6, OR5A2, DGKA, CHD3, RB1, ELAVL3, CCND1, BLM, JOSD2, DAXX, CR2, EFEMP1, PCBP4, NUDT18,
DUSP1, COPS7A, EP300, RCHY1, PCDHA6, BOK-AS1, LOC401463, DNAJB5, BCL2L1, MPHOSPH6, PRRT3, COP1, DLEU1, TP53INP1, KCNN3, P2RX5, AAR2, TNF, AQP3, SYTL1, BBC3, HSF4, NHLH2, FXYD7, PLPPR1,
MSANTD2, CASP1, SSPOP, DDB1, CYP8B1, LINC01124, TLN1, GLRA4, DRD5, GADD45G, AMIGO1, XIAP, TP73, PCNA, CSNK1A1, LINC01588, ANGPT2, CCDC150, SSTR3, PIAS1, SH3KBP1, MIR3160-1, TPSD1, SLC2A9, PLEC,
LAMA4, GDF15, PIN1, UBE2A, KPLCE, TBXAS1, ERBB2, KCNJ3, GEN1, MCC, MBD4, GJA3, SLMAP, SCAF8, PAGR1, CAMK1, SMPD1, USP27X, SESN1, TK1, AJUBA, BMPR2, FKBP3, FOS, THRA,
NKX3-1, SGSM2, DDB2, ERCC6, NFATC4, DUSP12, NOTCH1, CNTN4, RASAL2-AS1, PPM1D, CYFIP2, BRCA2, OVCA2, MAPK13, USP4, SART1, UBTF, THRB, CSTA, MSRB3, SERPINB9, DGKB, CAPN1, PXDC1, FAM181A-AS1,
FGFR3, RAB3IL1, PRKACB, REV1, SMN1, MGMT, PFN1, SAP130, GAL3ST3, KDM2A, C20orf204, LINC01749, TSHZ3, PLK1, CHCHD4, MIF, MTA1, LRSAM1, SLC43A1, TTC7B, PIK3CA, CXCL8, P2RX6, TUBB, GRIN2B,
SENP8, ING4, CITED4, IFI16, PINLYP, MYC, CYB5D1, CCNE1, CDC14B, IL2, PHLDA3, ARL6IP4, SEMA3F, NPM1, YWHAZ, ING1, THRSP, BNC1, TK2, C3orf62, TCEAL3, PDZD4, KCNJ14, XRCC6, ZBTB3,
PLCD4, MAPK3, TMEM238, HECTD1, TRIM33, LHX1, CXXC5, YWHAG, SSTR2, MAP4, ID1, MIR17, ELF4, GTPBP3, ZFPM1, PRKDC, HDAC1, PYY2, PPP4R3A, ASIC4, SMO, NDST1, NFKB1, ACTL6B, ERH,
CFLAR, HOXA7, SAT1, BRF1, S100A9, ACACA, SIVA1, HOXB1, KRT9, MIR4738, GSTM4, SLC4A2, MAD1L1, PPA1, ARID1A, CHRNB1, BRD7, IL4, OGG1, ATM, COPS5, NTHL1, SIAH1, P2RX1, MDM2,
OR5M11, NALF1, TAF9, KLF6, NDUFA13, UNC5A, STMN1, INSYN2A, LIG4, CSNK2B, NINJ2, BANP, CX3CL1, PCDHA5, S100B, SERPINE1, CDKN1B, FZD10-AS1, DDIT4, BCR, ZCCHC14, MCM7, ESRRG, DNAH2, SOX14,
FOXL2NB, MICU3, FXYD6, GOLGA4, TNRC6A, ANKRD65, PPP1R37, ADGRB1, PBK, TGFA, MIR141, PML, GRID1, ARTN, APOM, ESR1, RSBN1, MSX1, TGFB1, CDK19, SSNA1, WRN, WHRN, PTPN22, PCDHA8,
TRIAP1, PTEN, PAK3, RPS19, YBX1, PPP1R3F, CIC, SCRN2, MAPK9, HCFC1R1, GABRA1, PDE11A, MAPK8, KANSL1, AURKA, AP1G2, MIR20A, PDK4, BTS1, BIRC2, GSTP1, GALNT4, TYR, STUB1, SIRT1,
HRAS, GAB2, RPA1, MIR4664, KLKB1, METTL25B, NLRX1, FGF21, BAG1, PA2G4P4, PRMT1, STARD7-AS1, ACTA1, LAMC2, BIRC6, NUCLEOLIN, TRPC2, GPNMB, INHBA-AS1, KAT2B, CEBPE, ELL, KCNJ2, PKN1, HMGN2,
KLF2, MSH2, PAK6-AS1, GADD45B, PARP1, TOP2A, TGM1, RIPK1, MMP1, ARIH2, ZSCAN2, CRYAB, MAPKBP1, OTOA, ZNHIT1, PRRT3-AS1, PNMA2, PEG3, NR3C1, ATF3, CCNH, TIGD6, IL6, MAPKAPK3, MIR539,
TERT, LRRC59, PBXIP1, HSPA1A, MFAP3, ETS1, COQ7, KLHL21, ALDH1A3, CENPX, STOML2, NOS2, ICAM1, LOC254896, CTNNB1, AQP1, POU4F3, CSF1, MATCAP1, HSP90AA1, IL15, THAP8, MIR4665, OR4D2, TEC,
SERPINB5, MIR301A, BIRC3, DNAJA4, ZBTB20, TAF1A, KLHDC7B, TCF7L1, DNAJB3P, MIR130A, HUWE1, PRDM16, SMYD2, HIF1A, FGF11, YIF1A, CTRC, CDK4, E2F7, LOC100129046, TUBA4A, MIR19A, CDK5, PPP1CC, TENT4A,
KHK, WWC2, GADD45A, SCN2B, STEAP3, MZF1-AS1, RASSF1, NLRC4, POU2F3, PTGS2, TLE4, MIR585, PRR5L, BIRC5, TP53BP1, CDKN2C, ARHGAP22, TFAP2C, SPRYD4, ARFGAP2, SLC25A33, SYK, MAPK12, CEBPA, TIAM1,
LOC100506023, GNL3, MAN2B1, ABCF3, ALMS1, PIMREG, RGS7BP, ANAPC2, AEN, MIR675, LINC00898, ZNF580, BIRC7, ESRG, SNORA20, SMURF1, PPP2R2B, HNRNPUL1, MIR4687, ABL1, YIPF2, FBXO11, EPHA2, OR2A12, CD40LG,
AMER1, CCNG2, MAD2L1BP, MMP2, RAD51, PROSER3, PDGFRB, EZH2, NOXO1, ETS2, CCNA1, PRR34, SLC39A14, MCM2, SUMO1, COPS6, C2, FAM110A, SKA2, ABCB1, MIR19B1, ZBTB21, BRIX1, CASP3, ABCC2,
CARD10, HSP90AB1, FBXL7, PTBP1, DVL2, TEF, TFAP2A, SCRIB, HTT, TAF1C, NEUROD2, ZNF277, ERI3, HABP4, EDC4, PKD1, TYMS, MAP3K14, DEDD, TP53RK, VRK1, DMPK, BTG2, RHOA, KCNJ12,
PRG1, ZMAT3
